Organism: Mus musculus
Source: miEAA, miRWalk GO mature

microRNAs (50):
mmu-miR-340-5p, mmu-miR-455-3p, mmu-miR-223-3p, mmu-miR-34c-5p, mmu-miR-204-5p, mmu-miR-205-5p, mmu-miR-451a, mmu-miR-181a-5p, mmu-miR-15a-5p, mmu-miR-155-5p, mmu-miR-23a-3p, mmu-miR-9-5p, mmu-miR-122-5p, mmu-miR-24-3p, mmu-miR-362-5p, mmu-miR-503-5p, mmu-miR-199a-3p, mmu-mir-137, mmu-miR-30e-5p, mmu-miR-29b-3p, mmu-miR-1a-3p, mmu-miR-218-5p, mmu-miR-135a-5p, mmu-miR-133a-3p, mmu-miR-106b-5p,
mmu-miR-20a-5p, mmu-miR-338-3p, mmu-miR-324-3p, mmu-miR-19b-3p, mmu-miR-141-3p, mmu-miR-297a-5p, mmu-miR-27b-3p, mmu-miR-2861, mmu-miR-7b-5p, mmu-miR-217-5p, mmu-miR-370-3p, mmu-miR-26a-5p, mmu-miR-200a-3p, mmu-miR-541-5p, mmu-miR-30c-5p, mmu-miR-149-5p, mmu-miR-23b-3p, mmu-let-7b-5p, mmu-miR-124-3p, mmu-miR-211-5p, mmu-miR-425-5p, mmu-miR-301b-3p, mmu-miR-17-5p, mmu-miR-758-3p, mmu-miR-34b-5p

microRNA set: GO0045669 positive regulation of osteoblast differentiation
